familial lipoprotein lipase deficiency
Homo sapiens, Rat Genome Database disease ontology annotations

A familial hyperlipemia characterized by a deficiency of the enzyme lipoprotein lipase and the subsequent build up of chylomicrons and increased plasma concentration of triglycerides.

Identifier: DOID:14118
Synonyms: Burger Grutz Syndrome; Burger-Grutz syndromes; C-II Anapolipoproteinemia; C-II anapolipoproteinemias; Essential Familial Hyperlipemia; essential familial hyperlipemias
Parent terms: is a autosomal recessive disease; is a familial chylomicronemia syndrome; is a Hyperlipoproteinemias
Child terms with annotated genes: familial GPIHBP1 deficiency (1); Familial Hyperchylomicronemia Syndrome (1)
Evidence codes: EXP inferred from experiment; IAGP association of genotype and phenotype; ISS sequence or structural similarity

Genes annotated directly (3):
- APOC2 (apolipoprotein C2): EXP from CTD
- LPL (lipoprotein lipase): EXP from CTD; IAGP from ClinVar; IAGP from OMIM; 45 more
- PHKG2 (phosphorylase kinase catalytic subunit gamma 2): IAGP from ClinVar PMID:25266922

Further genes annotated to more specific terms (1):
GPIHBP1
